Organism: Homo sapiens
Source: ChEA3 tissue library, prostate
Content: genes co-expressed with the factor in samples of this tissue

Co-expressed genes (300):
FBRS, LZTR1, TEPSIN, SETD1A, VPS9D1, NLGN2, TAF1C, ZMIZ2, PTPN23, KLC2, TMEM94, PCNX3, ABL1, RAB11B, CSNK1D, ZDHHC8, BCL9L, FZR1, ARHGEF1, CEP170B, ULK1, SGSM2, EML3, REXO1, ABR,
CIC, DLGAP4, WDR81, PACS2, KMT2B, PIEZO1, MEGF8, MTA1, MBD6, EDC4, PRR12, RFNG, MED15, SBF1, SPPL2B, SH2B1, BAHCC1, PCGF2, GRAMD1A, SLC38A10, MAPK7, ATXN2L, TBC1D10B, ZNF335, DLG4,
CRAMP1, RPTOR, TSC2, HGS, TMEM184B, PITPNM2, CFAP410, TMEM259, PIP5K1C, SCAF1, SORBS3, FOXP4, SGSH, GLIS2, VAC14, CLCN7, GAA, CASKIN2, RAPGEF1, INPPL1, CAPN15, FLYWCH1, FAAP100, TBC1D17, CUEDC1,
HDAC10, MED25, MFSD12, ARHGAP33, RFX1, DOCK6, INTS1, TYK2, MAN2A2, FHOD1, SYMPK, SYVN1, MINK1, HDAC7, PACS1, LMF2, MYO1C, CYB5R3, RHOT2, RARA, ARHGDIA, PLXNB2, ATN1, PPP6R2, STXBP2,
SAMD4B, TNRC18, LZTS2, ZNF444, PRRC2A, NBEAL2, ZC3H7B, GIT1, FBXL19, RAVER1, E4F1, FBRSL1, TLN1, ATP13A1, MYH9, MAPK8IP3, POFUT2, TTYH3, TESK1, MGRN1, SIX5, ACBD4, FURIN, CCDC97, SETD1B,
PPIL2, ARFGAP1, CC2D1A, MED24, FMNL1, ANKRD52, ERBB2, FHIP2B, DNM2, NCOR2, PABPC1L, CNOT3, PFKL, GRK2, STRN4, TRAF7, CDC42BPB, CTIF, GIGYF1, PIGQ, SREBF2, DGCR8, GSK3A, TJAP1, RANBP3,
ZNF598, ATG2A, MAP2K7, MAP3K10, CIZ1, PKD1P1, DHX34, USF2, CUL9, ZBTB4, CAMSAP3, ZNF316, AP1G2, ZNF76, SLC35H1, ADCY6, DOT1L, MICAL3, ZC3H4, PTOV1, SRCAP, RNF44, CSNK1E, DVL3, RP11-958N24.1,
AXIN1, LSR, RTEL1-TNFRSF6B, LLGL1, SUN2, PKD1, PTPRF, PRR14, LRP10, PCED1A, UNK, AKT1, WIZ, RUSC2, MUS81, DEF8, FAM117A, FOXK2, LAMA5, TCF3, CYBC1, ENGASE, USP20, STARD3, NPRL3,
GAK, CPSF7, SLC26A11, BRPF3, CENPT, MAFK, BAG6, SLC75A1, TUBGCP6, BICRA, NFKB2, ABCC10, RBCK1, PELP1, SF1, PKD1P6, PRKACA, CABIN1, ZNF710, MAU2, ARSA, PLXNA3, LRCH4, HSF4, COL18A1,
RAB40C, HCFC1, SH3GLB2, WDR90, AKAP17A, BTBD2, CTDNEP1, AGAP3, MLLT6, AKT2, LIME1, NFE2L1, BCR, RHBDF1, ZNF512B, PI4KA, MARK2, LRP5, GLI4, RP11-274B21.3, NPEPL1, WDR24, TOP3B, GNA12, LDB1,
ASXL1, SUPT5H, CRAT, DPP9, SLC9A5, ATXN7L3, NEURL4, BAZ2A, CUL7, FBXO31, SSH3, TLE5, NPLOC4, PI4KAP2, GLG1, THRA, LSS, DGKD, DMPK, RUSF1, GYS1, ARAP1, UBALD1, KDM2A, SPHK2,
ULK3, CTBP1, GNA11, RECQL5, INF2, SF3A2, PLCG1, SBNO2, KLF13, ZNF276, TPCN1, ANAPC2, MTSS2, ANKS1A, KCTD13, NUCB1, RABL6, ASB16, UCKL1, FAM219A, DTX2, PLD3, PPP2R3B, EPS8L2, SGSM3

Transcription factor: CAMTA2 (calmodulin binding transcription activator 2)
